Organism: Bos taurus
Source: Gene Ontology annotations
Aspect: biological process
Evidence codes: IEA electronic annotation

Genes annotated directly (1):
- BCR (BCR activator of RhoGEF and GTPase): involved in, IEA

GO term: negative regulation of blood vessel remodeling
Any process that decreases the rate, frequency or extent of blood vessel remodeling, the reorganization or renovation of existing blood vessels.
Identifier: GO:0060313
Synonyms: down-regulation of blood vessel remodeling; negative regulation of blood vessel remodelling
Parent terms: is a negative regulation of tissue remodeling; is a negative regulation of developmental process; is a regulation of blood vessel remodeling
Regulates: negatively regulates blood vessel remodeling
